Organism: Homo sapiens
Source: Harmonizome dataset HMDB Metabolites of Enzymes
Set type: metabolite
Association: protein-metabolite associations by manual literature curation
Measurement: association by literature curation

Genes (34):
- LPL (lipoprotein lipase)
- DGAT2 (diacylglycerol O-acyltransferase 2)
- APOB (apolipoprotein B)
- CD36 (CD36 molecule (CD36 blood group))
- LIPG (lipase G, endothelial type)
- PNLIPRP2 (pancreatic lipase related protein 2 (gene/pseudogene))
- PNPLA4 (patatin like domain 4, phospholipase and triacylglycerol lipase)
- SLC27A1 (solute carrier family 27 member 1)
- APOA1 (apolipoprotein A1)
- P4HB (prolyl 4-hydroxylase subunit beta)
- CES1 (carboxylesterase 1)
- CPT2 (carnitine palmitoyltransferase 2)
- MOGAT1 (monoacylglycerol O-acyltransferase 1)
- LIPF (lipase F, gastric type)
- PNLIPRP1 (pancreatic lipase related protein 1)
- DGAT1 (diacylglycerol O-acyltransferase 1)
- PNLIP (pancreatic lipase)
- CPT1B (carnitine palmitoyltransferase 1B)
- CETP (cholesteryl ester transfer protein)
- APOA5 (apolipoprotein A5)
- LIPA (lipase A, lysosomal acid type)
- MOGAT3 (monoacylglycerol O-acyltransferase 3)
- CEL (carboxyl ester lipase)
- MGLL (monoglyceride lipase)
- PLB1 (phospholipase B1)
- MOGAT2 (monoacylglycerol O-acyltransferase 2)
- APOA4 (apolipoprotein A4)
- LIPE (lipase E, hormone sensitive type)
- APOC3 (apolipoprotein C3)
- LIPC (lipase C, hepatic type)
- APOE (apolipoprotein E)
- PNPLA3 (patatin like domain 3, 1-acylglycerol-3-phosphate O-acyltransferase)
- MTTP (microsomal triglyceride transfer protein)
- CPT1A (carnitine palmitoyltransferase 1A)

Gene set: TG(20:3n6/18:1(9Z)/22:6(4Z,7Z,10Z,13Z,16Z,19Z))
Link: http://www.hmdb.ca/metabolites/HMDB53783
